protein transport
Caenorhabditis elegans, Gene Ontology annotations

The directed movement of proteins into, out of or within a cell, or between cells, by means of some agent such as a transporter or pore.

Identifier: GO:0015031
Parent terms: is a transport; is a intracellular protein localization; is a establishment of protein localization
Child terms with annotated genes: intracellular protein transport (194); protein secretion (14); retrograde protein transport, ER to cytosol (4); lipoprotein transport (2); Golgi to plasma membrane protein transport (6); ubiquitin-dependent endocytosis (1); protein transmembrane transport (40); microtubule-based protein transport (1); neurotransmitter receptor transport (1)
Aspect: biological process
Evidence codes: IBA biological aspect of ancestor; IEA electronic annotation; IEP expression pattern; NAS non-traceable author statement

Genes annotated directly (4):
- let-413 (PDZ domain-containing protein;Protein Scribble homolog let-413): involved in, IEP PMID:10878806; IEP PMID:14578922
- lin-2 (Protein lin-2): involved in, NAS PMID:9753323
- npp-10 (Nuclear pore complex protein Nup98): involved in, NAS PMID:20335358
- lin-10 (Protein lin-10): involved in, NAS PMID:9753323

Genes annotated directly: involved in, IEA (22):
apt-9, doxa-1, apd-3, cogc-2, apb-1, rep-1, lst-4, vps-35, istr-1, sec-62, tmyb-1, arl-8, gdi-1, aps-1, scm-1, aps-2, tsg-101, apa-2, aps-3, sec-61.A, sec-61.G, vps-37

Genes annotated directly: involved in, IBA (4):
C01A2.4, vps-2, vps-24, did-2

Complexes and other annotated entities (1):
- LIN-10-LIN-2-LIN-7 complex: involved in, NAS PMID:9753323

Further genes annotated to more specific terms (202):
arc-1, ccd-5, rab-18, copb-1, unc-119, Y59A8B.8, E03H4.8, syx-7, ekl-6, apg-1, tmed-4, prx-2, vps-25, C32D5.11, apb-3, prx-19, copb-2, unc-64, copa-1, timm-23, prx-14, unc-10, F45G2.8, timm-17B.2, copz-1,
vps-26, npp-2, mon-2, prx-5, F54C8.7, popl-7, syx-5, copg-1, vps-15, rab-21, npp-11, warf-1, R06F6.8, F25G6.9, dsc-4, tmed-1, F25G6.8, sec-15, R12B2.2, prx-10, npp-3, ehbp-1, daf-28, Y57G11C.22, Y116A8C.10,
vps-36, T03F1.12, tbc-13, C37C3.12, F53A3.7, vps-11, F32B4.2, rbf-1, hrg-10, haf-1, vps-8, Y59A8B.25, rab-28, scpl-4, rab-6.1, Y69A2AR.16, unc-101, uso-1, F10D7.5, ima-2, dkf-2, syx-4, par-5, ran-5, imb-1,
F42A6.6, F23F1.5, der-2, snap-29, prx-13, fcho-1, snap-1, ego-2, ran-4, C34C12.8, tomm-22, prx-12, phaf-1, npp-13, apm-1, ran-1, arf-5, Y54E10BR.2, tfg-1, npp-20, npp-1, Y54G2A.18, arl-6, ima-3, tmed-12,
npp-16, ubql-1, npp-7, xpo-7, dnj-21, daf-2, tmed-10, F21D5.7, tram-1, tmed-3, unc-18, R186.3, sly-1, imb-3, rab-8, stam-1, arf-1, mig-14, tin-44, hrg-9, glo-1, vti-1, imb-2, cdc-48.1, akir-1,
sec-24.2, sec-24.1, Y47G6A.18, prx-1, tmed-13, mom-1, rab-1, sec-23, nsf-1, lonp-2, dpy-23, npp-5, rab-5, npp-14, tomm-70, F56B3.11, tomm-20, vps-33.1, vps-28, F38A1.8, romo-1, rab-19, uncp-18, arf-6, prx-3,
npp-4, C47G2.3, vps-41, tomm-7, C26C6.9, F53B2.5, daf-18, npp-8, ifta-2, F26F4.9, arl-1, tsr-1, cogc-3, syx-6, chc-1, xpo-1, vps-22, npp-19, rab-14, rab-6.2, C56E6.2, CD4.11, asps-1, syx-2, ima-1,
npp-15, timm-17B.1, vps-45, Y94A7B.11, syx-16, arl-5, vps-16, sar-1, xpo-2, npp-6, snpn-1, syx-17, apm-3, C34D4.4, sand-1, spe-39, unc-76, tomm-40, cdc-48.2, sec-61.B, sel-9, trpp-3, vps-33.2, syx-3, prx-6,
hsp-90, clic-1
